Organism: Homo sapiens
Source: Harmonizome dataset GO Biological Process Annotations
Set type: biological process
Association: gene-biological process associations from curated gene annotations
Measurement: association by literature curation

Genes (8):
ALDH6A1 STAT5A BCAT2 ACAD8 STAT5B GHR HIBCH HIBADH

Set: valine metabolic process
The chemical reactions and pathways involving valine, 2-amino-3-methylbutanoic acid. (Gene Ontology, GO_0006573)
Link: http://amigo.geneontology.org/amigo/term/GO:0006573
